# CSNK2A2 (casein kinase 2 alpha 2)

Organism: Homo sapiens
Source: KEA3, Cheng.PPI library
Content: binding partners compiled by Cheng and colleagues

Interacting proteins (108):
- PTPRC (protein tyrosine phosphatase receptor type C)
- FOS (Fos proto-oncogene, AP-1 transcription factor subunit)
- EIF2B2 (eukaryotic translation initiation factor 2B subunit beta)
- HSPH1 (heat shock protein family H (Hsp110) member 1)
- CABP1 (calcium binding protein 1)
- RAB3GAP2 (RAB3 GTPase activating non-catalytic protein subunit 2)
- EEF1B2 (eukaryotic translation elongation factor 1 beta 2)
- MYF5 (myogenic factor 5)
- HDAC6 (histone deacetylase 6)
- XRCC1 (X-ray repair cross complementing 1)
- UBE2R2 (ubiquitin conjugating enzyme E2 R2)
- SIRT7 (sirtuin 7)
- LGALS3 (galectin 3)
- EIF3H (eukaryotic translation initiation factor 3 subunit H)
- GTF2A1 (general transcription factor IIA subunit 1)
- SAT1 (spermidine/spermine N1-acetyltransferase 1)
- ABCA1 (ATP binding cassette subfamily A member 1)
- PPP1R8 (protein phosphatase 1 regulatory subunit 8)
- ATF2 (activating transcription factor 2)
- TERF2 (telomeric repeat binding factor 2)
- SMURF1 (SMAD specific E3 ubiquitin protein ligase 1)
- S100A9 (S100 calcium binding protein A9)
- ATF1 (activating transcription factor 1)
- ZNF670 (zinc finger protein 670)
- AQP4 (aquaporin 4)
- ZNF219 (zinc finger protein 219)
- PTPN1 (protein tyrosine phosphatase non-receptor type 1)
- CALM1 (calmodulin 1)
- PCGF3 (polycomb group ring finger 3)
- GTF2A1L (general transcription factor IIA subunit 1 like)
- DCPS (decapping enzyme, scavenger)
- FGF1 (fibroblast growth factor 1)
- WAS (WASP actin nucleation promoting factor)
- PAK1 (p21 (RAC1) activated kinase 1)
- HSP90B1 (heat shock protein 90 beta family member 1)
- PPP1R2 (protein phosphatase 1 regulatory inhibitor subunit 2)
- KIF5C (kinesin family member 5C)
- RYBP (RING1 and YY1 binding protein)
- HNRNPC (heterogeneous nuclear ribonucleoprotein C)
- ZNHIT3 (zinc finger HIT-type containing 3)
- YAF2 (YY1 associated factor 2)
- HDAC2 (histone deacetylase 2)
- BID (BH3 interacting domain death agonist)
- TOP1 (DNA topoisomerase I)
- CDC37 (cell division cycle 37, HSP90 cochaperone)
- MAF1 (MAF1 negative regulator of RNA polymerase III)
- SPIB (Spi-B transcription factor)
- P4HB (prolyl 4-hydroxylase subunit beta)
- CREM (cAMP responsive element modulator)
- RNF2 (ring finger protein 2)
- TTLL12 (tubulin tyrosine ligase like 12)
- PCGF5 (polycomb group ring finger 5)
- KLF1 (KLF transcription factor 1)
- RGS19 (regulator of G protein signaling 19)
- NUCLEOLIN (nucleolin multifunctional protein)
- CTDP1 (CTD phosphatase 1)
- MGMT (O-6-methylguanine-DNA methyltransferase)
- MYCN (MYCN proto-oncogene, bHLH transcription factor)
- SNX6 (sorting nexin 6)
- EIF3F (eukaryotic translation initiation factor 3 subunit F)
- EIF4EBP1 (eukaryotic translation initiation factor 4E binding protein 1)
- MS4A1 (membrane spanning 4-domains A1)
- TGM2 (transglutaminase 2)
- CSNK2B (casein kinase 2 beta)
- CREBBP (CREB binding lysine acetyltransferase)
- RNPS1 (RNA binding protein with serine rich domain 1)
- STX1A (syntaxin 1A)
- WDR48 (WD repeat domain 48)
- ACACA (acetyl-CoA carboxylase alpha)
- CAV1 (caveolin 1)
- BRF1 (BRF1 general transcription factor IIIB subunit)
- PTEN (phosphatase and tensin homolog)
- TCF7L2 (transcription factor 7 like 2)
- CASQ2 (calsequestrin 2)
- PIN4 (peptidylprolyl cis/trans isomerase, NIMA-interacting 4)
- MYC (MYC proto-oncogene, bHLH transcription factor)
- PRKDC (protein kinase, DNA-activated, catalytic subunit)
- CLTB (clathrin light chain B)
- HMGA1 (high mobility group AT-hook 1)
- ARR3 (arrestin 3)
- IL16 (interleukin 16)
- SLC18A2 (solute carrier family 18 member A2)
- NAP1L4 (nucleosome assembly protein 1 like 4)
- TGFBR1 (transforming growth factor beta receptor 1)
- FGF2 (fibroblast growth factor 2)
- HMGA2 (high mobility group AT-hook 2)
- ARRB2 (arrestin beta 2)
- FKBP3 (FKBP prolyl isomerase 3)
- HDAC1 (histone deacetylase 1)
- HSP90AA1 (heat shock protein 90 alpha family class A member 1)
- CSN3 (casein kappa)
- PIN1 (peptidylprolyl cis/trans isomerase, NIMA-interacting 1)
- ASL (argininosuccinate lyase)
- LAMC3 (laminin subunit gamma 3)
- PPP1R1B (protein phosphatase 1 regulatory inhibitor subunit 1B)
- PRNP (prion protein (Kanno blood group))
- NCF1 (neutrophil cytosolic factor 1)
- TAF1D (TATA-box binding protein associated factor, RNA polymerase I subunit D)
- SNCA (synuclein alpha)
- EIF2B5 (eukaryotic translation initiation factor 2B subunit epsilon)
- ADH1A (alcohol dehydrogenase 1A (class I), alpha polypeptide)
- ERH (ERH mRNA splicing and mitosis factor)
- H1-2 (H1.2 linker histone, cluster member)
- SPP1 (secreted phosphoprotein 1)
- RELA (RELA proto-oncogene, NF-kB subunit)
- TCOF1 (treacle ribosome biogenesis factor 1)
- KIF1C (kinesin family member 1C)
- MAPK14 (mitogen-activated protein kinase 14)
